# GOBP_RESPONSE_TO_STEROID_HORMONE

Organism: Mus musculus
Source: MSigDB 2026.2.Mm, GO biological process

response to steroid hormone

Members (363):
AA986860, Aanat, Abca2, Abca3, Abcc1, Abhd2, Acaa1a, Acod1, Acr, Acsbg1, Adam9, Adh1, Adra1b, Adtrp, Agl, Agtr1a, Agtr1b, Agtr2, Agxt, Ahr, Akap13, Alad, Aldh3a1, Alpl, Anxa1,
Aqp1, Ar, Areg, Ass1, Atp1a1, Atp1a2, Atp5f1a, Avpr1a, Bche, Bcl2, Bdnf, Bmal1, Bmp4, Bmp6, Brca1, Cad, Calcoco1, Calcr, Calm1, Calm2, Calm3, Calr, Car2, Card9, Carm1,
Cartpt, Casp3, Casp9, Cav1, Cbr1, Cbr1b, Ccdc62, Ccl2, Ccnd1, Cdk12, Cdo1, Cflar, Cldn1, Cldn4, Clock, Cnot1, Cnot2, Cnot3, Cnot9, Col1a1, Comt, Cpe, Cpn1, Cps1, Crebrf,
Crh, Cry1, Cry2, Csn1s1, Cst11, Ctsl, Cxcl2, Cyba, Cybb, Cyp7b1, Dab2, Daxx, Ddit4, Ddrgk1, Ddx17, Ddx5, Dnaaf4, Dnaja1, Dusp1, Edn1, Eif4e, Eif4ebp1, Ep300, Ephx1, Epo,
Errfi1, Esr1, Esr2, Esrra, Esrrb, Esrrg, Etnppl, Fam107a, Fas, Fbxo32, Fkbp4, Fkrp, Fos, Fosb, Fosl2, Foxa1, Foxh1, Foxo1, Foxo3, Foxp1, Fshr, Gabrb1, Gba1, Gdnf, Gh,
Ghrhr, Ghsr, Gkn2, Glb1, Gm1110, Gm42742, Gnrh1, Got1, Gper1, Gpi1, Gpr83, Gsk3a, Gsk3b, Gstp1, Hcn2, Hdac1, Hdac2, Hdac6, Hdac8, Heyl, Hmga2, Hmgb1, Hmgb2, Hmgcs2, Hnmt,
Hnrnpu, Hsd11b2, Hspa8, Hspd1, Htr7, Idh1, Ifnb1, Igf1, Igfbp2, Il10, Il17a, Il1rn, Il6, Inhba, Isl1, Jak2, Jun, Junb, Jund, Kank2, Kdm3a, Kdm4c, Kdm5d, Klf9, Kmt2d,
Lats1, Lbh, Lcat, Lmo3, Lox, Maob, Map2k1, Mbp, Mdk, Mdm2, Med1, Mettl21c, Mgarp, Mir155, Mir21a, Mstn, mt-Nd3, Myod1, Ncoa1, Ncoa2, Ncoa3, Ncor1, Ncor2, Nedd4, Nefl,
Neurod1, Nkx3-1, Nodal, Npas4, Npc1, Nr0b1, Nr1h3, Nr3c1, Nr3c2, Ntrk2, Ntrk3, Or51e2, Oxt, Oxtr, Padi2, Pak1, Pappa, Paqr7, Paqr8, Park7, Parp1, Pck1, Pck2, Pcna, Pdcd7,
Pde3a, Pdx1, Per1, Pf4, Pgr, Phb1, Phb2, Pias2, Pik3ca, Pik3r1, Por, Pou4f2, Ppara, Ppargc1b, Ppp1r9b, Ppp5c, Prkn, Prmt2, Psmc3ip, Pten, Ptgds, Ptger2, Ptges3, Ptpru, Rbbp7,
Rbfox2, Rest, Rhoa, Rnf14, Rnf6, Rpl27, Rpl32, Rps6kb1, Rwdd1, Rxra, Rxrb, Rxrg, S100b, Safb, Safb2, Scgb1a1, Scgb2a2, Scnn1a, Scnn1b, Scnn1g, Serpinf1, Sfrp1, Sgk1, Shq1, Sirt1,
Skp2, Slc12a3, Slco1b2, Slit2, Slit3, Smarca4, Smyd3, Sox10, Sox30, Spp1, Srarp, Src, Srd5a2, Srebf1, Sst, Sstr2, Sstr4, Sstr5, Star, Stc1, Stk39, Strn3, Sult1a1, Sva, Tacr1,
Taf7, Tat, Tbl1x, Tbx2, Tbx21, Tcf21, Tcf7l2, Tdo2, Tfpi, Tgfb1, Tgfb2, Tgfb3, Thap11, Tmf1, Tnf, Trerf1, Trh, Trim63, Trim68, Trip4, Trp63, Tspo, Txnip, Uba5, Ube2i,
Ube2l3, Ube3a, Ubr5, Ucn, Ucn3, Ucp2, Ucp3, Ufl1, Ufm1, Ufsp2, Ugt1a1, Ugt1a2, Ugt1a6a, Ugt1a6b, Ugt1a7c, Ugt1a8, Ugt1a9, Uri1, Usp26, Usp8, Vdr, Vps11, Vps18, Vps54, Wbp2,
Wnk4, Yap1, Ywhah, Zbtb7a, Zdhhc7, Zfp36, Zfp366, Zfp36l1, Zfp36l2, Zfp747, Zfp747l1, Zfp764, Zmiz1

Exact source: GO:0048545
